# GESTATIONAL DIABETES

Organism: Homo sapiens
Source: Enrichr library Jensen DISEASES Experimental 2025
Set type: genes associated with a disease
Resource: http://diseases.jensenlab.org/

Genes (38):
MTNR1B SEC22A ADAMTSL1 NOSTRIN ADCY5 HEPACAM NRBP1 KRTCAP3 HEPN1 TCF7L2 ABCB11 ZNF512 CDKAL1 SAXO1 TAS1R2 PAX7 CCDC15 FAT3 SPO11 SPC25 IFT172 CCND2 BMP7 FGF23 RAE1
MSANTD2 HACD2 ROBO3 PCSK1 ROBO4 RBM38 GCKR G6PC2 CEBPA FNDC4 CEBPG TIGAR PEPD
